# Sickle Cell Trait

Organism: Homo sapiens
Source: Harmonizome dataset DisGeNET Gene-Disease Associations
Set type: disease
Association: gene-disease associations curated from genetic association studies
Measurement: genetic association by data aggregation from genome-wide association and other genetic association studies

Genes (70):
- ALK (ALK receptor tyrosine kinase)
- ACE (angiotensin I converting enzyme)
- TERT (telomerase reverse transcriptase)
- NOS2 (nitric oxide synthase 2)
- SCD (stearoyl-CoA desaturase)
- ADI1 (acireductone dioxygenase 1)
- EML4 (EMAP like 4)
- CXCL8 (C-X-C motif chemokine ligand 8)
- KITLG (KIT ligand)
- MYLK (myosin light chain kinase)
- MYB (MYB proto-oncogene, transcription factor)
- HAMP (hepcidin antimicrobial peptide)
- G6PD (glucose-6-phosphate dehydrogenase)
- MYH9 (myosin heavy chain 9)
- LAMP3 (lysosome associated membrane protein 3)
- FCGR2B (Fc gamma receptor IIb)
- SLC16A1 (solute carrier family 16 member 1)
- CAT (catalase)
- IL17A (interleukin 17A)
- HBG1 (hemoglobin subunit gamma 1)
- MPO (myeloperoxidase)
- ATAD1 (ATPase family AAA domain containing 1)
- SCT (secretin)
- ANXA7 (annexin A7)
- FCGR2A (Fc gamma receptor IIa)
- ACTB (actin beta)
- CSF3 (colony stimulating factor 3)
- TAB1 (TGF-beta activated kinase 1 (MAP3K7) binding protein 1)
- IL10 (interleukin 10)
- HBA1 (hemoglobin subunit alpha 1)
- TNF (tumor necrosis factor)
- F2 (coagulation factor II, thrombin)
- PTH (parathyroid hormone)
- ABO (ABO, alpha 1-3-N-acetylgalactosaminyltransferase and alpha 1-3-galactosyltransferase)
- PSMA5 (proteasome 20S subunit alpha 5)
- APOE (apolipoprotein E)
- CD36 (CD36 molecule (CD36 blood group))
- HBB (hemoglobin subunit beta)
- IL6 (interleukin 6)
- HBA2 (hemoglobin subunit alpha 2)
- HP (haptoglobin)
- OR10A4 (olfactory receptor family 10 subfamily A member 4)
- SCN2A (sodium voltage-gated channel alpha subunit 2)
- ACTN3 (actinin alpha 3)
- IL17RD (interleukin 17 receptor D)
- FAS (Fas cell surface death receptor)
- HBG2 (hemoglobin subunit gamma 2)
- F5 (coagulation factor V)
- SERPINE1 (serpin family E member 1)
- CKM (creatine kinase, M-type)
- EPO (erythropoietin)
- IL17RE (interleukin 17 receptor E)
- HBD (hemoglobin subunit delta)
- AMPD1 (adenosine monophosphate deaminase 1)
- AP5Z1 (adaptor related protein complex 5 subunit zeta 1)
- FCGR2C (Fc gamma receptor IIc (gene/pseudogene))
- CD34 (CD34 molecule)
- VCAM1 (vascular cell adhesion molecule 1)
- MTHFR (methylenetetrahydrofolate reductase)
- VCL (vinculin)
- HSPA1B (heat shock protein family A (Hsp70) member 1B)
- LSAMP (limbic system associated membrane protein)
- STRN (striatin)
- MEFV (MEFV innate immunity regulator, pyrin)
- HBS1L (HBS1 like translational GTPase)
- HFE (homeostatic iron regulator)
- APOL1 (apolipoprotein L1)
- SMARCB1 (SWI/SNF related BAF chromatin remodeling complex subunit B1)
- HBZ (hemoglobin subunit zeta)
- TPM3 (tropomyosin 3)

Link: https://www.disgenet.org/browser/0/1/0/C0037054
